Gene list: cell-cell adhesion (GO:0098609)
Species: Drosophila melanogaster
Database: FlyEnrichr library GO Biological Process GeneRIF
Set type: genes linked to the term through PubMed papers that mention both

Genes (13):
cno crb ds Fas2 GATAe Hem Mbs Rap1 SCAR shg shi Sox21a WASp
